growth factor binding
Danio rerio, Gene Ontology annotations

Binding to a growth factor, proteins or polypeptides that stimulate a cell or organism to grow or proliferate.

Identifier: GO:0019838
Parent terms: is a protein binding
Child terms with annotated genes: insulin-like growth factor binding (12); fibroblast growth factor binding (7); interleukin-4 binding (2); vascular endothelial growth factor binding (1); neuregulin binding (1); neurotrophin binding (6); platelet-derived growth factor binding (2); transforming growth factor beta binding (3)
Aspect: molecular function
Evidence codes: IBA biological aspect of ancestor

Genes annotated directly: enables, IBA (11):
- kdrl (kinase insert domain receptor like)
- kitb (KIT proto-oncogene, receptor tyrosine kinase b)
- fgfbp3 (fibroblast growth factor binding protein 3)
- flt4 (fms related receptor tyrosine kinase 4)
- fgfbp1b (fibroblast growth factor binding protein 1b)
- fgfbp2a (fibroblast growth factor binding protein 2a)
- kdr (kinase insert domain receptor (a type III receptor tyrosine kinase))
- csf1ra (colony stimulating factor 1 receptor, a)
- kita (KIT proto-oncogene, receptor tyrosine kinase a)
- csf1rb (colony stimulating factor 1 receptor, b)
- si:ch211-167j9.5 (si:ch211-167j9.5)

Further genes annotated to more specific terms (34):
- eng (endoglin)
- erbb3a (erb-b2 receptor tyrosine kinase 3a)
- fgfr1a (fibroblast growth factor receptor 1a)
- fgfr1b (fibroblast growth factor receptor 1b)
- fgfr2 (fibroblast growth factor receptor 2)
- fgfr3 (fibroblast growth factor receptor 3)
- fgfr4 (fibroblast growth factor receptor 4)
- fibpb (FGF1 intracellular binding protein b)
- glg1a (golgi glycoprotein 1a)
- igf1ra (insulin like growth factor 1a receptor)
- igf1rb (insulin like growth factor 1b receptor)
- igfals (insulin like growth factor binding protein, acid labile subunit)
- igfbp2a (insulin like growth factor binding protein 2a)
- igfbp2b (insulin like growth factor binding protein 2b)
- igfbp5b (insulin like growth factor binding protein 5b)
- igfbp6a (insulin like growth factor binding protein 6a)
- igfbp6b (insulin like growth factor binding protein 6b)
- igfbp7 (insulin like growth factor binding protein 7)
- il2rgb (interleukin 2 receptor subunit gamma b)
- il4r.1 (interleukin 4 receptor, tandem duplicate 1)
- kazald2 (Kazal-type serine peptidase inhibitor domain 2)
- kazald3 (Kazal-type serine peptidase inhibitor domain 3)
- ngfra (nerve growth factor receptor a (TNFR superfamily, member 16))
- nradd (neurotrophin receptor associated death domain)
- nrp1a (neuropilin 1a)
- ntrk1 (neurotrophic tyrosine kinase, receptor, type 1)
- ntrk2b (neurotrophic tyrosine kinase, receptor, type 2b)
- ntrk3a (neurotrophic tyrosine kinase, receptor, type 3a)
- ntrk3b (neurotrophic tyrosine kinase, receptor, type 3b)
- pdgfra (platelet-derived growth factor receptor, alpha polypeptide)
- pdgfrb (platelet-derived growth factor receptor, beta polypeptide)
- si:ch73-330k17.3 (si:ch73-330k17.3)
- tgfbr2l (transforming growth factor beta receptor-like)
- wfikkn1 (WAP, follistatin/kazal, immunoglobulin, kunitz and netrin domain containing 1)
